Organism: Schizosaccharomyces pombe
Source: Gene Ontology annotations
Aspect: biological process
Evidence codes: IBA biological aspect of ancestor; IGI genetic interaction; IMP mutant phenotype

Genes annotated directly (6):
- mod21 (gamma tubulin complex GCP5 subunit Mod21): involved in, IGI with gfh1 PMID:17021256; IGI with alp16 PMID:17021256; IMP PMID:17021256
- alp16 (gamma tubulin complex GCP6 subunit Alp16): involved in, IGI with mod21 PMID:17021256
- mzt1 (putative mitotic spindle organizing protein Mzt1): involved in, IMP PMID:23885124; IMP PMID:24006493; IBA
- gfh1 (gamma tubulin complex GCP4 subunit Gfh1): involved in, IGI with mod21 PMID:17021256
- mto1 (gamma tubulin complex linker Mto1): involved in, IMP PMID:15004232; IMP PMID:15772152
- alp7 (kinetochore-associated protein Alp7): involved in, IMP PMID:16481403

GO term: microtubule nucleation by interphase microtubule organizing center
The 'de novo' formation of a microtubule by the interphase microtubule organizing center during interphase, the stage of cell cycle between successive rounds of chromosome segregation.
Identifier: GO:0051415
Synonyms: IMTOC-mediated microtubule nucleation during interphase; interphase microtubule nucleation by interphase microtubule organising centre; interphase microtubule nucleation by interphase microtubule organizing center; interphase microtubule organizing center-mediated microtubule nucleation during interphase; microtubule nucleation during interphase by IMTOC; microtubule nucleation during interphase by interphase microtubule organizing center
Parent terms: is a microtubule nucleation by microtubule organizing center
